AVD
Caenorhabditis elegans, WormBase anatomy annotations

Neuron class of two interneurons with cell bodies situated in the lateral ganglia.

Identifier: WBbt:0006818
Parent terms: is a command interneuron
Child terms with annotated genes: AVDR (349); AVDL (480)
Further genes annotated only to more specific terms: 396

Genes expressed here (3):
- nmr-2 (Ionotropic glutamate receptor C-terminal domain-containing protein;PBPe domain-containing protein): enriched, WBPaper00050990; WBPaper00061651
- tmem-132 (Transmembrane protein 132 homolog): enriched, WBPaper00050990; WBPaper00061651
- rig-5 (Ig-like domain-containing protein): enriched, WBPaper00050990; WBPaper00061651

Genes expressed here: enriched, WBPaper00050990 (272):
kvs-1, C32E8.12, cpb-1, C01G10.14, T10D4.6, Y51B9A.7, gly-12, F47F2.1, npr-35, ttr-7, C06G4.4, tig-2, sfxn-2, mbtr-1, Y62H9A.3, R10E9.2, rab-11.2, twk-16, Y113G7C.1, C06A12.3, C36H8.1, acr-12, sulp-1, srp-2, F41G3.10,
Y49F6B.8, Y22D7AL.7, ZK909.6, R148.5, ipp-5, elmd-1, dop-2, lgc-39, ntr-2, Y39F10C.1, cfz-2, F19C7.4, K11H12.9, cyp-14A1, glb-19, pll-1, sro-1, Y49A10A.2, lgc-53, T23G11.1, prhg-1, efn-4, zig-4, pph-6, nspa-6,
T02E1.6, B0348.2, immp-1, ubc-17, Y43F8B.28, xpd-1, nspc-3, F36H12.4, F08C6.5, Y52B11A.11, nspc-2, F52F10.2, dyf-5, Y23H5A.2, C45H4.14, BE10.1, del-1, mppa-1, F40D4.13, trp-2, glb-29, ugt-29, F27C1.4, nssp-46, ZK994.6,
spp-26, F59A7.5, scd-2, fnci-1, C37H5.13, npr-29, Y32G9B.1, T05A10.6, eipr-1, enu-3.2, ksr-1, ptr-12, T28H10.1, madd-3, ZK1098.9, acc-4, F08B4.8, F31B12.3, Y73B6BL.288, nssp-29, Y9D1A.1, nssp-39, lin-8, enri-2, dop-5,
frpr-14, acdh-13, W02D9.7, npr-32, F45E1.2, zyg-1, M04C7.4, Y47D3A.34, F09E5.9, frpr-18, Y54G11A.14, egl-36, T23F2.2, Y54G2A.16, rde-10, glr-5, irld-14, Y111B2A.2, dmsr-6, erh-2, ceh-6, F36D1.9, spg-7, sto-6, T01C1.4,
rab-37, arrd-16, F49B2.7, elli-1, glb-22, C24D10.5, enu-3.4, enu-3.6, mina-1, tbx-34, F36D1.12, snpc-1.2, inx-22, gbb-2, glc-3, M05B5.7, Y47G6A.3, F54B3.4, Y87G2A.20, npr-23, F28H6.4, T13F3.8, gst-9, lsm-4, dbd-15,
H04M03.12, Y53F4A.2, frpr-21, F16B3.3, F41E6.1, msp-65, ins-11, nep-11, F10G7.10, gpr-158, Y106G6G.2, enu-3.5, cku-70, K09G1.2, taf-7.2, K07A1.13, npr-4, nspc-4, kqt-1, C07G3.10, F23C8.3, lgc-46, nspa-4, Y46D2A.1, K07H8.5,
sydn-1, nspd-3, EGAP5.1, K10C2.12, Y54F10AM.11, twk-17, F08G12.1, F52D10.4, tmem-39, C01G5.4, T26E3.10, smc-3, F47B3.4, D1081.4, Y57A10C.9, Y73F4A.1, C12D5.4, ZK721.3, nca-2, F59A7.2, slo-1, srt-7, arrd-26, Y14H12B.2, pdk-1,
C24A11.1, F21A3.2, rig-3, chtl-1, C09G1.4, C46A5.6, sphr-1, C10C6.7, K01A6.4, R07B7.2, F17A9.4, ecps-1, nssp-80, pept-3, F45G2.7, nlr-1, hst-3.2, hmg-20, Y76B12C.9, F52H2.1, cyp-13A8, ser-4, R10D12.6, F54F7.3, hot-8,
wshc-4, spe-15, R12B2.3, ceh-17, klc-1, R09E10.13, elo-8, C45G9.12, glb-7, M04G7.1, tofu-6, slcf-2, nspc-1, cdh-1, bath-30, prom-1, C47E8.3, dmsr-3, F46C3.7, Y54G11A.3, zfr-1, ddn-2, set-19, mcm-2, clc-7,
nspa-7, twk-39, F53A2.3, nlp-70, nlp-56, ceh-24, tfg-1, Y37F4.1, ins-13, C41H7.2, glb-6, rpi-2, ahr-1, C39F7.1, ZC412.5, M05D6.8, Y73B3A.4, C56A3.8, tpp-2, F43G9.21, R12G8.1, cylc-2

Genes expressed here: enriched, WBPaper00061651 (93):
- flp-6 (QQDSEVEREMM)
- F44E5.5 (Heat shock protein 70)
- cha-1 (Choline O-acetyltransferase)
- ND6 (NADH dehydrogenase subunit 6)
- gdi-1 (Rab GDP dissociation inhibitor)
- nlp-1 (Neuropeptide-like protein 1)
- F22F7.7 (Gamma-glutamylcyclotransferase;glutathione-specific gamma-glutamylcyclotransferase)
- lin-11 (Protein lin-11)
- frpr-13 (G-protein coupled receptors family 1 profile domain-containing protein)
- nssp-28 (UPF0506 domain-containing protein)
- tbb-2 (Tubulin beta-2 chain)
- E02A10.3 (EF-hand domain-containing protein)
- nssp-73 (Activin_recp domain-containing protein)
- ncam-1 (NCAM (neural cell adhesion molecule) homolog)
- akap-1 (KH domain-containing protein akap-1;Tudor domain-containing protein)
- glr-2 (Glutamate receptor 2)
- T19H5.4 (uncharacterized protein)
- rpn-11 (26S proteasome non-ATPase regulatory subunit 14)
- T13H5.1 (Receptor-type tyrosine-protein phosphatase kappa;Receptor-type tyrosine-protein phosphatase mu;protein-tyrosine-phosphatase)
- B0207.10 (uncharacterized protein)
- F13E9.11 (uncharacterized protein)
- nssp-37 (Neuropeptide-Like Protein)
- tba-1 (Tubulin alpha chain)
- nac-3 (Sodium-dependent high-affinity dicarboxylate transporter 3)
- W02C12.2 (CX3C2 protein;Proteolipid protein 2)
- Y61A9LA.1 (Major facilitator superfamily (MFS) profile domain-containing protein)
- gopc-1 (Golgi-associated PDZ and coiled-coil motif-containing protein)
- sol-2 (CUB domain-containing protein)
- rpl-27 (Large ribosomal subunit protein eL27)
- tbc-8 (Rab GTPase-activating protein tbc-8)
- sbt-1 (Neuroendocrine protein 7B2)
- dbt-1 (Lipoamide acyltransferase component of branched-chain alpha-keto acid dehydrogenase complex, mitochondrial)
- tab-1 (Homeobox domain-containing protein)
- unc-104 (Kinesin-like protein unc-104)
- mbl-1 (Muscleblind-like protein)
- hsp-16.41 (Heat shock protein Hsp-16.41)
- nlp-13 (Neuropeptide-Like Protein)
- mec-12 (Detyrosinated tubulin alpha-3 chain)
- nmr-1 (LITAF domain-containing protein)
- F44E5.4 (Heat shock protein 70)
- T02E9.5 (uncharacterized protein)
- R01H2.7 (Calsyntenin-1-like)
- insc-1 (Protein inscuteable homologue C-terminal domain-containing protein)
- sol-1 (Suppressor of lurcher protein 1)
- ttll-12 (Tubulin--tyrosine ligase-like protein 12)
- rrn-3.56 (rRNA)
- ben-1 (Tubulin beta chain)
- cmd-1 (Calmodulin;EF-hand domain-containing protein)
- unc-54 (Myosin-4)
- H11E01.3 (Serine-rich adhesin for platelets;Serine/arginine repetitive matrix protein 2)
- mca-2 (Calcium-transporting ATPase)
- cdka-1 (Cyclin-dependent kinase 5 activator 1)
- snn-1 (ATP-grasp domain-containing protein)
- unc-42 (Homeobox protein unc-42)
- nra-1 (Nicotinic receptor-associated protein 1)
- flp-25 (FMRF-Like Peptide)
- tbx-2 (T-box protein 2)
- ugt-50 (Putative UDP-glucuronosyltransferase ugt-50;UDP-glucuronosyltransferase;glucuronosyltransferase)
- ftt-2 (14-3-3 domain-containing protein;14-3-3-like protein 2)
- lin-31 (Protein lin-31)
- glr-1 (Glutamate receptor 1)
- magi-1 (Guanylate kinase;Membrane-associated guanylate kinase, WW and PDZ domain-containing protein 2;PDZ domain-containing protein)
- arrd-5 (Arrestin C-terminal-like domain-containing protein)
- frpr-12 (G-protein coupled receptors family 1 profile domain-containing protein)
- ZK380.6 (uncharacterized protein)
- aip-1 (AN1-type domain-containing protein)
- unc-53 (Adapter protein unc-53;Calponin-homology (CH) domain-containing protein)
- hot-4 (Homolog of Odr-2 (Two))
- tpan-1 (Antitoxin)
- scp-1 (Sterol regulatory element-binding protein cleavage-activating protein;WD_REPEATS_REGION domain-containing protein)
- K07C11.7 (Calcineurin-like phosphoesterase domain-containing protein;UPF0046 protein K07C11.7)
- W07A12.8 (DapB_N domain-containing protein)
- F55C12.4 (uncharacterized protein)
- stg-2 (STarGazin (mammalian calcium channel) homolog)
- chdp-1 (Calponin homology domain-containing protein)
- nlp-10 (Neuropeptide-Like Protein)
- gfrl-1 (GDNF/GAS1 domain-containing protein)
- hsp-16.11 (Heat shock protein Hsp-16.1/Hsp-16.11)
- npr-12 (G-protein coupled receptors family 1 profile domain-containing protein)
- hsp-16.2 (Heat shock protein hsp-16.2;SHSP domain-containing protein)
- sax-7 (Fibronectin type-III domain-containing protein;Neuroglian)
- rrn-3.1 (26S ribosomal RNA)
- ZK470.1 (Mpv17-like protein 2)
- T23F2.3 (UPF0057 membrane protein T23F2.3)
- F49E2.5 (Nucleolar protein 16;Translation initiation factor IF-2)
- Y43F8B.2 (GSKIP domain-containing protein)
- cex-1 (Calexcitin-1)
- F07A5.4 (Olfactomedin-like domain-containing protein)
- F23C8.13 (PDZ domain-containing protein)
- nssp-30 (AAI domain-containing protein)
- hsp-70 (Heat shock protein 70)
- Y65B4A.2 (Peptidase C1A papain C-terminal domain-containing protein)
- flp-14 (KHEYLRF-amide 4)
